# Human rhinovirus B97 1B

Organism: Homo sapiens
Source: Enrichr library Virus-Host PPI P-HIPSTer 2020
Set type: human proteins that interact, or are predicted to interact, with a virus or viral protein
Resource: http://phipster.org/

Genes (32):
- APP (amyloid beta precursor protein)
- C4BPA (complement component 4 binding protein alpha)
- CD101 (CD101 molecule)
- CD46 (CD46 molecule)
- CD55 (CD55 molecule (Cromer blood group))
- CD8A (CD8 subunit alpha)
- CSMD1 (CUB and Sushi multiple domains 1)
- CSMD3 (CUB and Sushi multiple domains 3)
- CSNK2A1 (casein kinase 2 alpha 1)
- FN1 (fibronectin 1)
- GRB2 (growth factor receptor bound protein 2)
- ICAM1 (intercellular adhesion molecule 1)
- IGSF3 (immunoglobulin superfamily member 3)
- LAMA2 (laminin subunit alpha 2)
- NPM1 (nucleophosmin 1)
- RB1 (RB transcriptional corepressor 1)
- RBL1 (RB transcriptional corepressor like 1)
- RBL2 (RB transcriptional corepressor like 2)
- SELP (selectin P)
- SFN (stratifin)
- SRC (SRC proto-oncogene, non-receptor tyrosine kinase)
- STAT1 (signal transducer and activator of transcription 1)
- STAT3 (signal transducer and activator of transcription 3)
- SVEP1 (sushi, von Willebrand factor type A, EGF and pentraxin domain containing 1)
- TIMD4 (T cell immunoglobulin and mucin domain containing 4)
- VCAM1 (vascular cell adhesion molecule 1)
- YWHAB (tyrosine 3-monooxygenase/tryptophan 5-monooxygenase activation protein beta)
- YWHAE (tyrosine 3-monooxygenase/tryptophan 5-monooxygenase activation protein epsilon)
- YWHAG (tyrosine 3-monooxygenase/tryptophan 5-monooxygenase activation protein gamma)
- YWHAH (tyrosine 3-monooxygenase/tryptophan 5-monooxygenase activation protein eta)
- YWHAQ (tyrosine 3-monooxygenase/tryptophan 5-monooxygenase activation protein theta)
- YWHAZ (tyrosine 3-monooxygenase/tryptophan 5-monooxygenase activation protein zeta)
